Organism: Homo sapiens
Source: miEAA, NPInter mature

microRNAs (1):
- hsa-miR-142-3p

microRNA set: hsa circ 0046701
